regulation of hematopoietic stem cell differentiation (GO:1902036)
Mus musculus, miEAA, GO Annotations indirect mature

microRNAs (21):
- mmu-miR-107-3p
- mmu-miR-1199-5p
- mmu-miR-129-1-3p
- mmu-miR-129-2-3p
- mmu-miR-181a-5p
- mmu-miR-1897-3p
- mmu-miR-194-5p
- mmu-miR-195a-5p
- mmu-miR-199a-5p
- mmu-miR-205-5p
- mmu-miR-3064-5p
- mmu-miR-3085-3p
- mmu-miR-3087-3p
- mmu-miR-3108-5p
- mmu-miR-324-3p
- mmu-miR-342-3p
- mmu-miR-34b-5p
- mmu-miR-455-3p
- mmu-miR-5124a
- mmu-miR-5128
- mmu-miR-712-5p
